ACADVL
Homo sapiens, Harmonizome dataset Pathway Commons Protein-Protein Interactions

acyl-CoA dehydrogenase, very long chain. The protein encoded by this gene is targeted to the inner mitochondrial membrane where it catalyzes the first step of the mitochondrial fatty acid beta-oxidation pathway. This acyl-Coenzyme A dehydrogenase is specific to long-chain and very-long-chain fatty acids. A deficiency in this gene product reduces myocardial fatty acid beta-oxidation and is associated with cardiomyopathy. Alternative splicing results in multiple transcript variants encoding different isoforms. [provided by RefSeq, Jul 2008] (NCBI Entrez Gene Database, 37)

Link: http://www.ncbi.nlm.nih.gov/gene/37
Set type: interacting protein
Association: protein-protein associations from low-throughput or high-throughput protein-protein interaction data
Measurement: association by data aggregation

Genes (545):
AARS2, AASS, ABCB7, ACAD9, ACBD5, ACOT9, ACP1, ACSL3, ACSL5, ACTB, ACTG1, ACTG2, ACTN1, ACTN4, ADAP1, ADD1, ADD3, AFG3L2, AGK, AGPS, AHCY, AHNAK, AHSG, AIFM1, AIP,
AKT1, ALB, ALDH18A1, ALDH1B1, ALDH1L2, ALDH2, ALDOA, ANP32B, ANXA1, ANXA3, ANXA5, AP1B1, AP2B1, AP2M1, AP3S1, APMAP, ARCN1, ARF1, ARF3, ARF4, ARF5, ARF6, ARHGAP1, ARHGAP8, ARL1,
ATAD3A, ATAD3B, ATF2, ATP1A1, ATP2A2, ATP2A3, ATP5F1A, ATP5F1B, ATP5F1C, ATP5MG, ATP5PB, ATP5PD, ATP5PO, B3GAT3, BASP1, BCAP31, BSG, BZW1, BZW2, C1QBP, CALM1, CALR, CALU, CANX, CAP1,
CAPZA1, CAPZB, CCT2, CCT3, CCT4, CCT5, CCT6A, CD44, CD9, CDH1, CDK1, CFL1, CHCHD1, CHMP2A, CHMP4B, CLIC1, CLPX, CLTC, CNN2, CNOT9, COLGALT1, COPA, COPB1, COPB2, COQ8A,
COX4I1, CPT1A, CPT2, CS, CSE1L, CTNNA1, CTNNB1, CTNND1, CTTN, CUL3, CYC1, CYCS, CYFIP1, CYTH1, CYTH2, CYTH3, DAP3, DBT, DDOST, DDX28, DDX39B, DENR, DES, DHX30, DIAPH1,
DLD, DNAJA3, DNM2, DRG1, DSTN, DTYMK, DUSP23, DYNC1H1, DYNC1I2, DYNC1LI2, ECH1, ECI1, ECPAS, EEF1D, EEF2, EEF2K, EHD1, EHD4, EIF4A3, EIF5A, ENO1, EPB41L2, EPCAM, ERAL1, ERAP1,
ERLIN2, ERO1A, ERP29, ESYT1, ETFA, ETFB, ETHE1, FANCI, FAR2, FARS2, FASN, FASTKD1, FASTKD2, FDFT1, FH, FLAD1, FNTA, FSCN1, FUBP1, G3BP1, G6PD, GADD45GIP1, GANAB, GAPDH, GCN1,
GLDC, GLS, GLUD1, GLUD2, GNB2, GNPAT, GPHN, GRPEL1, GRSF1, GSTP1, GTPBP10, HADHA, HADHB, HARS2, HBA2, HDHD5, HK1, HLA-A, HLA-B, HLA-H, HNF4A, HNRNPDL, HNRNPH1, HSD17B10, HSD17B4,
HSDL2, HSP90AA1, HSP90AB1, HSP90B1, HSPA1B, HSPA5, HSPA9, HSPB1, HSPD1, HSPE1, HSPH1, IGF2BP2, IGHA1, IMMT, INTS9, IQGAP1, ISCA1, ITGA2, ITGA6, ITGB1, ITGB4, KARS1, KIF5B, KPNB1, KRAS,
KRT1, KRT18, KRT7, KRT8, KRT9, LBR, LDHA, LDHB, LETM1, LGALS3, LGALS4, LLGL2, LMNA, LONP1, LRPPRC, LRRC59, MALSU1, MAPK1, MARCKS, MARCKSL1, MCAT, MCCC2, MCU, MDH2, ME2,
METAP2, METTL17, MMAB, MMUT, MOV10, MRM1, MRM3, MRPL1, MRPL10, MRPL11, MRPL12, MRPL13, MRPL14, MRPL15, MRPL16, MRPL17, MRPL18, MRPL19, MRPL2, MRPL20, MRPL21, MRPL22, MRPL24, MRPL27, MRPL28,
MRPL3, MRPL32, MRPL37, MRPL39, MRPL4, MRPL40, MRPL41, MRPL43, MRPL44, MRPL46, MRPL47, MRPL48, MRPL49, MRPL50, MRPL51, MRPL54, MRPL55, MRPL58, MRPL9, MRPS10, MRPS11, MRPS14, MRPS15, MRPS16, MRPS17,
MRPS18A, MRPS18B, MRPS2, MRPS21, MRPS22, MRPS23, MRPS24, MRPS25, MRPS26, MRPS27, MRPS28, MRPS30, MRPS31, MRPS34, MRPS35, MRPS5, MRPS6, MRPS7, MRPS9, MRRF, MTG1, MTIF2, MTPAP, MTRES1, MX1,
MYDGF, MYH14, MYH9, MYL6, MYO18A, MYO1E, NAA15, NACA, NDUFA13, NDUFA9, NDUFAF3, NDUFS1, NDUFS2, NDUFS3, NDUFS8, NDUFV1, NGRN, NIPSNAP1, NIPSNAP2, NME2P1, NME4, NOA1, NSDHL, NSF, NSUN4,
NTPCR, NUDT4, OAT, OXA1L, P4HB, PA2G4, PARS2, PCBP1, PCCB, PCNA, PDIA3, PDIA4, PDK3, PDS5A, PDZD8, PFKL, PFKP, PFN1, PGAM1, PGAM5, PGK1, PHB1, PHB2, PHGDH, PHLDB1,
PIGS, PIPOX, PITPNB, PKM, PKN2, PLEK2, PLLP, PLS1, PMPCA, PMPCB, PNPT1, POLDIP2, POLR2E, POLRMT, POTEE, PPIA, PPIB, PPIF, PPP1CA, PRDX3, PRDX4, PRDX5, PRORP, PSMD2, PTCD1,
PTCD3, PTGES2, PTPN1, PTPN9, PUS1, PUSL1, PYCR2, RAB11A, RAB14, RAB2A, RAB2B, RAB6A, RAB7A, RABL6, RAC2, RALA, RALB, RAN, RANBP1, RARS2, RBFA, RCC1L, REPS1, RHEB, RHOC,
RPN1, RPN2, RPSA, RPUSD3, RPUSD4, RRAS, RTN4, S100A10, S100A11, S100A2, SAR1A, SARNP, SARS2, SCCPDH, SCP2, SDHA, SEC22B, SEPTIN11, SEPTIN2, SEPTIN7, SEPTIN9, SERPINH1, SET, SFN, SFXN1,
SGPL1, SHMT2, SLC25A1, SLC25A10, SLC25A11, SLC25A12, SLC25A13, SLC25A18, SLC25A24, SLC25A3, SLC25A4, SLC25A5, SLC25A6, SLC2A1, SLC3A2, SLIRP, SNAPIN, SNX5, SOCS3, SPTAN1, SPTBN1, SQOR, SRP54, SRP72, SRP9,
SRPK1, SSBP1, SSRP1, STARD10, STIP1, STOML2, STXBP5, SUCLA2, SUPV3L1, TACSTD2, TAGLN2, TARS2, TBC1D4, TCP1, TEFM, TFAM, TFB1M, TFRC, TGM2, THNSL1, TIMM21, TIMM9, TLN1, TMED10, TMEM109,
TMEM33, TMLHE, TMOD2, TMOD3, TMX1, TOP1, TPD52, TPD52L2, TPI1, TPM1, TPM3, TPM4, TRIM28, TRMT10C, TRUB2, TSPAN8, TTC39B, TUBB, TUFM, TWNK, TXNDC5, UBC, UBE2N, UCK2, UQCRC1,
UQCRC2, UQCRFS1, VAPA, VARS2, VDAC1, VDAC2, VDAC3, VIM, VPS51, VSNL1, VTA1, XPO1, XPO7, XRCC5, YARS2, YME1L1, YWHAB, YWHAG, YWHAZ, ZC3H15
